# protein-disulfide reductase (glutathione) activity

Organism: Bos taurus
Source: Gene Ontology annotations
Aspect: molecular function
Evidence codes: IBA biological aspect of ancestor; IEA electronic annotation; ISS sequence or structural similarity

Catalysis of the reaction: 2 glutathione + protein-disulfide = glutathione disulfide+ protein-dithiol.

Genes annotated directly (3):
- A0AAA9SI25: enables, IEA
- DNAJC10 (DnaJ heat shock protein family (Hsp40) member C10): enables, IEA
- TXNDC12 (thioredoxin domain containing 12): enables, IEA; ISS; IBA

Identifier: GO:0019153
Synonyms: protein-disulphide reductase (glutathione) activity
Parent terms: is a protein-disulfide reductase activity; is a oxidoreductase activity, acting on a sulfur group of donors, disulfide as acceptor
